Organism: Homo sapiens
Source: ChEA3 tissue library, prostate
Content: genes co-expressed with the factor in samples of this tissue

Co-expressed genes (299):
HIVEP2, C3orf52, CEACAM1, ZSWIM6, MACC1, FBXW10B, GAREM1, NAV2, ITGA2, LMO7, BIRC3, SLC9C1, OTUD4, ITGB8, RUNX2, TNFRSF21, ADAMTS9, OR2A7, IL7, SERTAD2, RP11-640B6.1, LYST, ANKRD36C, MAPK6P3, HIVEP1,
SYNJ2, CYLD, TNFAIP3, CREB5, SESTD1, MAP3K1, ETV6, SMCO2, RP11-247I13.6, SMAD3, GCLM, MTUS1, ELF1, EDN1, DST, ARHGAP42, RPL7P25, ARHGAP21, MAST4, RPL23AP55, MYO5B, TLR2, GCNT3, ADAD1P2, AGO2,
RPS2P44, LIPM, ARAP2, SGPP2, RP11-113K21.3, ZNF267, TAB2, HDX, ELK3, OR2A3P, SLC14A1, GCSAM, CCDC146, RP3-389A20.5, CD55, DRAM1, PPP4R4, SPINT5P, RARRES1, USP53, CLIC6, ADGRF1, TRAF1, TACSTD2, NPAS2,
GALNT5, HSPD1P21, GLIS3, VNN1, SNX9, HMOX1, AIG1P1, RSL24D1P8, SLC20A2, SYF2P2, CCL2, KDM7A, B3GNT7, MOSMO, NOP56P3, NDUFB4P11, GRAMD2B, RPL36AP33, PDE4B, TPM4, CD59, ARL14, MXD1, PLIN2, BACE2,
RP11-689E3.2, KRT12, NXPE2, IRAK2, PSTPIP2, NFKB1, WARS1P1, SLK, KIAA0040, ATP5MFP6, RP11-385D13.1, PSMA2P2, CLDN1, KRTAP3-1, CCDC150P1, JTBP1, SGMS2, ZSCAN12P1, SLC28A3, MALL, MYO1B, LCN2, CCNYL1, GAN, RP11-62J1.3,
MET, EGR4, RP11-170L3.4, ITSN2, FOXQ1, ETS2, CCNB1IP1P2, RASGRP3, PIP5K1B, STAT5A, NTF3, SIAH1, MMP7, AKIRIN2, KLF5, AC013444.1, FABP5P5, CAB39, ACVR1, SAT1, MTRF1L, PPTC7, NFE2L2, CLCF1, GK,
USP31, RP11-214K3.5, NIPBL, RAET1L, RPSAP64, CPEB2, RP11-507K12.1, RNASE7, SMG1P2, CYP4F11, SNCAIP, PRDM1, ARHGAP26, CEACAM6, AC114812.10, CFTR, BMP2, TMF1, HMGN1P17, NR1D1, ROCK2, NCOA7, PRRC2C, LHFPL2, TGIF1,
OR7E7P, IL13RA2, GABRP, AHR, NEURL3, KPNA7, ARID3B, LRRC4, ANO6, IRF2, PTPRK, RESF1, LYN, TIAM1, RGCC, SOX7, BEND7, PLAGL1, IFNAR2, KLF10, IL6ST, KCTD14, EVX2, PGCKA1, ANKRD22,
AC068491.3, WDR95P, PELI1, MMP3, CXCL17, RCN1, TIAM2, ALOXE3, RPL17P11, RP11-15J10.1, FAS, SERPINB4, MED13, SLC34A2, CHD7, MYZAP, NAV3, TMEM265, RP11-624D20.1, AGKP1, CAMK1G, FGD6, AC016549.1, GPRC5A, SOD2,
SPRED2, GADD45A, IL6, TRAF3IP2, ERAP1, IFNGR1, PTGS2, SERPINE3, RP11-530N7.2, RP11-381O7.3, SRGAP1, VN1R11P, ITGAM, CCL7, LAYN, ITPRIPL2, IFNA20P, NHS, PITPNC1, RP13-461N9.2, HBEGF, RASAL2, SMURF1, RNF217, VGLL1,
RARB, KRT40, DHRS9, MT1X, NFIL3, SH3BP4, DCP1A, TCP11L2, AC016831.5, MPZL2, CD44, RP11-697G4.4, CTTNBP2NL, LURAP1L, RP1-34B20.19, CNOT4, INPP1, MT1H, DOCK9, STX18, SLC22A4, RP11-718M20.5, SLFN5, ZRANB1, CEACAM5,
ZC3H12C, MAML2, SEPTIN7P1, AC006499.2, AKAP17BP, PAPOLG, PRKCE, IL33R, CYP3A5, IWS1, BMS1P8, RGS17P1, TRAF3IP3, AC005105.2, SLC7A2, AC016831.3, SCAF4, TENT5A, TMEM238L, RASSF9, SH3D19, ACVR2A, RP11-1277A3.2, ZNF600

Transcription factor: BACH2 (BACH transcriptional regulator 2)
